regulation of cilium beat frequency involved in ciliary motility
Gallus gallus, Gene Ontology annotations

Any process that modulates the frequency of cilium beating involved in ciliary motility.

Identifier: GO:0060296
Parent terms: is a regulation of cilium beat frequency; is a regulation of cilium movement involved in cell motility; is a regulation of biological quality
Aspect: biological process
Evidence codes: IEA electronic annotation; ISS sequence or structural similarity

Genes annotated directly (3):
- CFAP20 (cilia and flagella associated protein 20): involved in, ISS
- MKKS (MKKS centrosomal shuttling protein): involved in, IEA
- BBS4 (Bardet-Biedl syndrome 4): involved in, IEA
